Organism: Candida dubliniensis CD36
Source: Gene Ontology annotations
Aspect: cellular component
Evidence codes: IEA electronic annotation

Genes annotated directly (1):
- RUB1 (NEDD8 family protein): part of, IEA

Further genes annotated to more specific terms (4):
- CDC53 (cullin)
- HRT1
- SKP1
- UBC4 (E2 ubiquitin-conjugating protein)

GO term: SCF ubiquitin ligase complex
A ubiquitin ligase complex in which a cullin from the Cul1 subfamily and a RING domain protein form the catalytic core; substrate specificity is conferred by a Skp1 adaptor and an F-box protein. SCF complexes are involved in targeting proteins for degradation by the proteasome. The best characterized complexes are those from yeast and mammals (with core subunits named Cdc53/Cul1, Rbx1/Hrt1/Roc1).
Identifier: GO:0019005
Synonyms: CDL1 complex; CRL1 complex; Cul1-RING ubiquitin ligase complex; cullin-RING ligase 1; SCF complex; Skp1/Cul1/F-box protein complex
Parent terms: is a cullin-RING ubiquitin ligase complex
Child terms with annotated genes: nuclear SCF ubiquitin ligase complex (4)
